regulation of oxidative phosphorylation (GO:0002082)
Drosophila melanogaster, FlyEnrichr library GO Biological Process GeneRIF

Set type: genes linked to the term through PubMed papers that mention both

Genes (12):
- 192347
- daw (dawdle)
- Ets96B (Ets96B)
- fkh (fork head)
- HDAC1 (Histone deacetylase 1)
- Hnf4 (Hepatocyte nuclear factor 4)
- IscU (Iron-sulfur cluster assembly enzyme)
- MAPk-Ak2 (MAP kinase activated protein-kinase-2)
- mTerf3 (mitochondrial transcription termination factor 3)
- pn (prune)
- Sirt2 (Sirtuin 2)
- TFAM (mitochondrial transcription factor A)
